GO term: melanocyte proliferation
Species: Rattus norvegicus
Database: Gene Ontology annotations
Description: The multiplication or reproduction of melanocytes, resulting in the expansion of a cell population. A melanocyte is a pigment cell derived from the neural crest. It contains melanin-filled pigment granules, which give a brown to black appearance.
Identifier: GO:0097325
Parent terms: is a epithelial cell proliferation
Aspect: biological process
Evidence codes: IEA electronic annotation; ISO sequence orthology; ISS sequence or structural similarity

Genes annotated directly (5):
- Wnt5a (Wnt family member 5A): involved in, ISO
- Olr59 (olfactory receptor 59): involved in, ISS; ISO
- Tbx2 (T-box transcription factor 2): involved in, IEA; ISO
- Clec12b (C-type lectin domain family 12, member B): involved in, ISO
- Fap (fibroblast activation protein, alpha): involved in, IEA; ISO
